microRNA family: miR-186-5p
Species: Mus musculus
Database: TargetScan Mouse
Method: predicted from conserved seed matches in 3' UTRs; 8mer sites are usually the strongest, then 7mer-m8 and 7mer-A1

Predicted targets whose best site is 7mer-1a (154):
Abcd3, Abhd2, Abi2, Ace3, Agfg1, Ank2, Ankrd12, Ankrd28, Arhgap32, Atp1a2, Atp2b4, Atxn7l3b, Aven, Bahd1, Baz1a, Bmpr2, Camk2b, Cdc73, Cdkl4, Cdr2l, Celf3, Cenpo, Cep170, Chtf8, Cul5,
Cycs, Dcaf6, Dennd5b, Dhx15, Dimt1, Dmd, Dnajb9, Eif2ak1, Ext1, Fgf10, Fgf4, Foxk2, Fzd9, Ghr, Gja1, Glt8d2, Golga4, Gopc, Gphn, Gpm6a, Gzf1, Hexim1, Hmgn5, Hnrnpa2b1, Hnrnpul2,
Ifrd1, Igf1, Invs, Ipo5, Ipo7, Itga3, Jag2, Jmy, Kansl1, Kazn, Kbtbd3, Kcna2, Kif13a, Klhl3, Kmt5b, Kpna6, Letmd1, Lhfpl2, Lrrc10b, Luc7l3, Lyl1, Mafg, Marchf7, Mat2a, Mdfic2,
Mdga1, Mdn1, Med6, Mettl8, Mex3a, Mindy2, Morf4l1, Msrb3, Mtf1, Myh7b, Naa16, Ncam2, Nckap1, Nlgn3, Nras, Nrp1, Nup153, Ostf1, Pappa2, Pcsk1, Phactr1, Phactr3, Phc3, Plxdc2, Plxna4,
Pogk, Ppip5k2, Psd3, Pspc1, Rab12, Rbm47, Reep3, Ric8b, Rnf216, Rsrc2, Satb1, Septin11, Sesn3, Shank2, Shoc2, Sin3a, Slc16a9, Slc22a23, Slfn4, Smarca5, Snx30, Srek1, Srp54a, Srp54c, St13,
Syngr3, Synpo2, Syt11, Syt7, Tbc1d12, Tbc1d15, Tcf21, Tent5c, Tfap2b, Thrb, Tlcd3a, Tlx3, Tmbim6, Tmed4, Tmod1, Tnfrsf13c, Trip12, Ttc19, Ubac1, Ube2w, Uri1, Usf2, Wtip, Xpot, Ywhae,
Zbtb47, Zc3h12b, Zfp281, Zmym4

Predicted targets whose best site is 7mer-m8 (340):
9330159F19Rik, Abcc1, Acap2, Actr2, Adgrl2, Aftph, Agbl2, Ago2, Akirin1, Amotl1, Angel2, Ap5m1, Aplp2, App, Appl1, Arhgap11a, Arhgap5, Asb15, Asb7, Atl1, Atl3, Atp5pf, Atp6v1g1, Atxn7, B230217C12Rik,
B230219D22Rik, Bach1, Bbx, Bicd2, Bmp3, Brinp2, Btf3, Btrc, Cabs1, Cacng2, Calb1, Camta1, Cask, Cast, Ccser1, Cd200r1, Cd55, Cdc42bpa, Cdc5l, Cdh10, Cdh11, Cdk14, Cdk5r1, Celf1, Cep57,
Cept1, Ces5a, Chd9, Chsy3, Cldn1, Cldnd1, Cltc, Cnst, Cntnap2, Col3a1, Cop1, Cpeb2, Cpeb4, Crebbp, Crebzf, Crk, Csnk2a1, Ctbp2, Cxxc5, Daam1, Dbt, Dcbld2, Dcun1d1, Dcx, Ddx3x,
Dek, Diras2, Dlc1, Dlg1, Dlg5, Dnajb2, Dpp9, Dync1i2, Eda, Eed, Eef1akmt2, Efemp1, Egfr, Eif2s2, Eif4b, Eif4e, Eif4e3, Eif5b, Ep300, Eri1, Etv3, Exoc5, Fam120a, Fam120c, Fam13a,
Fam241a, Fam78b, Far1, Fbxo33, Fer, Fgb, Fhip2a, Fhl5, Fndc3a, Foxd1, Foxj3, Frmd4a, Frmd4b, Gabpb1, Gad2, Garre1, Gdf6, Gm9956, Gnaz, Gng12, Gosr1, Gria3, Grin2a, Grin2b, Grin3a,
Gtf3c2, Gucy2f, Helz, Hmgb2, Hnmt, Hook1, Hoxa9, Htr1f, Hyal6, Hycc2, Hyou1, Icmt, Igsf11, Il2, Itprid2, Jag1, Jph3, Kcnb2, Kcnd2, Kctd16, Kdelr1, Khdrbs3, Klf7, Klf9, Klhl10,
Klhl20, Kpna1, Ldlrad3, Lingo2, Lpgat1, Lratd1, Lrrc58, Lrrn1, Lsm1, Luc7l2, Macir, Maml2, Man1a2, Mapk1, Mapkap1, Marchf3, Mastl, Mcfd2, Mex3b, Mier1, Mier3, Mllt6, Mmaa, Mmab, Mob3b,
Morc2a, Mosmo, Mpp3, Msantd3, Mtss2, Myt1, Myt1l, Naa15, Nasp, Nbeal1, Ncbp2, Ncoa2, Ndnf, Nectin3, Nfat5, Nlrc4, Nol4, Nol4l, Npas3, Npr3, Nr3c2, Nr4a2, Nrg1, Nsd1, Nt5c2,
Nucks1, Nup35, Osgin2, Pakap, Pald1, Pam, Pan3, Paqr8, Parg, Pbx1, Pcdh17, Pcdha10, Pdcd10, Pde4d, Pdgfc, Pfkfb4, Phc1, Phf21b, Phip, Phlda3, Pias2, Pigv, Pik3r3, Plaa, Plppr4,
Pls1, Pls3, Ppm1g, Ppp1cb, Ppp1r12a, Ppp2r2c, Prdm1, Prpf38b, Prpf39, Psmd11, Psme3, Pten, Ptges3, Pura, Purb, Pxdc1, Qtman, Rab21, Rasa3, Rb1cc1, Rbfox1, Rbfox2, Rbm25, Rbm26, Rc3h2,
Rcor1, Retreg1, Rev1, Rgs5, Rnf11, Rnf150, Rnf170, Rnf181, Rps6ka3, Rragd, Rs1, Samd12, Sbno1, Scarf1, Serpine2, Serping1, Sgms2, Sgpp2, Sh3kbp1, Shprh, Slc23a2, Slc6a20b, Slc9a2, Smad6, Smlr1,
Smndc1, Smpd3, Smurf2, Snx27, Spast, Spmip5, Spp1, Sppl2a, Srpk1, Ss18, Stag2, Stpg2, Swt1, Sytl3, Tapt1, Tardbp, Tbcel, Tc2n, Tent4a, Tfap2a, Tgfbr2, Tgfbrap1, Thap2, Timm8a1, Tlcd1,
Tmed2, Tmem126a, Tmem151b, Tmem222, Tmem260, Tmem35a, Tomm6, Top2b, Trabd2b, Trf, Trim67, Trpm6, Tsg101, Ttpa, Txlna, Ube2k, Ube2r2, Ube3a, Upf1, Usp15, Vcf1, Wasl, Wnk3, Zbtb1, Zbtb21,
Zbtb39, Zbtb41, Zcchc14, Zdbf2, Zfand3, Zfand4, Zfp36l1, Zfp36l2, Zfp385a, Zfp592, Zfp831, Zfyve16, Zmym2, Zyg11b, Zzz3

Predicted targets whose best site is 8mer (277):
Abl2, AC115689.1, Adhfe1, Ahcyl1, Ahsa2, Aldh7a1, Alk, Amigo2, Apbb2, Appbp2, Arap2, Arhgap26, Arih1, Asxl3, Atg7, Atmin, Atp6v1e1, B3galt2, Bace1, Bbip1, Bckdhb, Bcl11b, Bltp3b, Bmp2k, Bmpr1a,
Brwd3, Btbd3, C1galt1, Cacna1c, Cacna1e, Cadm2, Ccdc122, Ccnd2, Ccnt2, Cdk6, Cdkl1, Cenpq, Chic1, Chp1, Cinp, Cldn22, Clec4a2, Cntnap1, Cobll1, Col25a1, Col5a2, Cpeb3, Cramp1, Crebrf, Csnk1a1,
Ctnnd1, Cul1, Cul3, Cux1, Cxcl13, Cyp2u1, Dcaf8, Dhrs9, Dnajc27, Dnm3, Drc8, Dusp7, Eif2d, Eif3a, Eif5, Epc2, Epn2, Exoc8, F930017D23Rik, Fam124b, Fam193b, Fbxl5, Ferry3, Fgr, Ficd,
Fip1l1, Fndc3b, Fut8, Fxr1, Fyco1, Gabbr1, Gabra4, Gabrb1, Galc, Galnt13, Gja6, Gm10797, Gm28635, Gm6133, Gm6658, Gpc6, Gpcpd1, Gpn1, Gpr85, Greb1l, Hddc3, Herc4, Hipk1, Hnrnpu, Hook3,
Hspa4l, Hunk, Ifi203, Ifi204, Ifnab, Igdcc4, Igf1r, Il15, Ino80d, Insm1, Irf4, Itga6, Jcad, Kcnj3, Kctd3, Kif3c, Kl, Klhl32, Kmt2e, Kmt5a, Letm1, Lhx4, Lpar6, Lrrc39, Map2,
Map3k2, Map4k3, Mapk6, Mapk9, Mctp1, Mdga2, Mib1, Mitf, Mmp27, Mon2, Mrpl17, Mtf2, Mturn, Naa25, Ncoa3, Ndrg3, Ndst4, Ndufb9, Necab1, Negr1, Nhsl2, Nog, Nr1d2, Nr5a2, Nrg2,
Nus1, Nxph1, Or2ag2b, Osbpl8, Otc, Otud4, Oxsr1, Pabpc1, Pabpc2, Pak3, Pak5, Pard3b, Pard6g, Pbrm1, Pcdhb16, Pdcd4, Pde3b, Pdk3, Pds5b, Pid1, Pigm, Pik3ca, Plch1, Pnpla8, Pou5f1,
Ppfibp1, Ppm1b, Ppp1cc, Prdx6, Prkar2b, Prss35, Qki, Rab11b, Rab6a, Rfx5, Rhbdf2, Rhoq, Rims2, Riok3, Ripk2, Rnf125, Rnf130, Rnf20, Rnf34, Ro60, Rps6kb1, Rufy2, Rxylt1, S100pbp, Sall1,
Scaf8, Sec62, Senp6, Septin7, Serinc3, Sh3rf1, Shank1, Sipa1l3, Skp1, Slc10a2, Slc16a3, Slc17a8, Slc24a5, Slc7a2, Slk, Smim15, Sort1, Sox11, Sp4, Spryd3, Spsb1, Srpk2, Ssbp2, Stau2, Stk17b,
Styk1, Sucla2, Susd1, Suz12, Syap1, Tcf20, Tent4b, Tgoln1, Tia1, Ticam2, Tm4sf19, Tmed5, Tmem170b, Tmem182, Tmem184a, Tmem245, Tmf1, Tmtc1, Tob1, Tpr, Trappc8, Trip4, Trpc1, Trpm3, Tsc22d2,
Tsku, Tut4, Ube2b, Ube2e3, Ubr2, Ubr3, Ugp2, Unc5d, Usp48, Utp4, Vkorc1l1, Wac, Wdr5b, Wnt5a, Wnt7a, Wwox, Xiap, Yy1, Zbtb20, Zbtb7a, Zfp397, Zfp608, Zfp644, Zfp710, Zic5,
Zmpste24, Zrsr2
